Organism: Homo sapiens
Source: Harmonizome dataset TISSUES Text-mining Tissue Protein Expression Evidence Scores
Set type: tissue
Association: protein-tissue associations from automated text-mining of biomedical literature
Measurement: association by text-mining

Genes (492):
PLAT RBFOX3 CASP3 DNTT FTCD MMP9 SOD2 BDNF DCX MAP2 BAX HSPA4 NOS3 GFAP AQP4 AIF1 CLDN5 AKT1 GDNF OCLN MMD EDA NES EDN1 MMP2
TNF PTGS2 MPO IL1B ICAM1 GPX5 GPX1 GPX4 RTN4 SYP ANGPT1 FGF2 TSPO SLC8A2 CRCP ALB PARP1 AIFM1 SLC12A3 SLC1A2 NGF HMGB1 HMOX1 ENO2 CAT
PLG GAP43 VEGFA JUN FOS BCL2 BECN1 ITGAM CREB1 S100B IL6 RTN4R VWF HIF1A CCL2 KNG1 DPYSL2 MAPT NFE2L2 DECR1 TJP1 EPHX2 HSPA12B PPARG CASP9
APOE ADM CALCA NPY TLR4 CNR1 GRIN2B BCL2L1 SP6 HPCA PROS1 MRS2 SLC25A16 PEA15 TAC1 BMP7 EIF2AK3 RHCE STAT3 XRCC6 MLX PDE5A UNC5B MAPK8 RHD
SELP NOTCH1 SCO2 NGB IFT122 EDNRA IL1RN VIP KCNK9 ITGA2B ADORA1 CASP8 ATP1A2 SELE NTN1 SERPINC1 TIE1 CKLF TAP1 CYSLTR1 CARD17P OPA1 CAST SLC8A1 NOX4
CD68 PANX1 MAP4 MAPK3 MANF DNM1L MBP IGF1 NRGN DDIT3 PPP1R12A DNAH8 TIMP1 NOS2 OR4F29 PVALB ACE TBCA KCNK4 ABCC8 POLE3 PRDX2 HBA1 GSR SMUG1
MTMR7 PTGIR TP53 HBA2 ESR1 F3 MON1A APP ANGPT2 FKBP1A SLC1A3 KCNK6 CNOT2 SIRT1 TXN GLUL NCAN DIP2A CSN3 ADCYAP1 ALOX5 CHAT SPTAN1 SERPINF2 FIS1
GPR17 SRPX2 KCNJ13 CAPN2 TH VPS13D SERPINE1 ATF4 FOSB DUOX2 PGF DUOX1 TNFRSF1A CXCL12 INS PHYHIPL GRIN1 SPHK2 MAP1A TNFRSF12A TREM2 RAB33B HSPA5 HYOU1 EMG1
BNIP3 EDNRB CASKIN1 CX3CR1 HAND2 P2RY2 IGLL5 NOG ERN1 ASIC1 GRIN2A GSTA3 RIDA GSTA2 GSTA4 TRPM7 PAOX FASLG GSTA1 GREM2 EGR1 AHCYL2 HDAC9 PTEN HSD17B10
HTR1A MMP3 UBA52 CRP IL10 PCNA PRDX4 ARHGDIA PARP2 ADK CACNA1A EPO MAP1B NTF3 ACTB TLR2 FGF18 BCL2L11 F2 HSPA1A TFRC FLT1 CD34 VCAM1 TEX2
CTSB ACTG1 UHMK1 MTHFR LOX MOG PPIC SCFD1 CCR2 F12 BLVRA ACHE CDNF NRG1 PDYN NFKBIA DMRTA1 RBM39 DAP CDCA2 ACKR5 MTOR AKAP6 AHCYL1 SLC23A2
ATP6V0D1 ECEL1 ZC3H12A F5 CNTF HES5 SUMO3 KCNMA1 SERINC2 BACE1 POU3F4 ADAMTS13 ATF3 GRM1 KCNJ11 BRD4 GJA1 CDCA7 PPBP CALM3 CALM2 SERINC1 CALM1 NAPEPLD SYN1
FOLH1 OR10K2 OGG1 GNPNAT1 BCL2L2 ANXA5 APAF1 SUMO2 SLC8A3 F8 CDCA3 OR6B2 CTSS NR3C2 ADAM17 ELANE PTPA GSK3B NOS1 TRPC6 EIF2S1 PHYHIP KCNJ8 GUCY2C EPOR
NDRG2 CHRNA4 DUSP11 NPR1 PRDX6 VEGFB GADD45G CCL3 FABP3 GAPDH KCNK2 FBXL15 MGAM MAP3K5 NPAS4 HBD URI1 PLAU JAK2 TGFB1 ACO2 REN CSF3 MAG HMGCR
IRAK1 TMOD2 GADD45A BBC3 CAV1 F9 AGT GALR2 PRB3 RGMA PTH1R P2RX7 NLRP1 IDE IRF3 CYSLTR2 SNAP23 SEMA3A MAPK9 C3AR1 NRN1 CD4 DLG4 SLC24A1 PANX2
BNIP3L MKLN1 UFM1 CDK5 PER3 GET3 GLI1 NPS GRIN3A AGER ENDOG SLC6A1 WDR83 ASL DUSP5 ACE2 KCNK10 XIAP SPP1 F2RL1 KEAP1 KCNK13 ADAM11 EGR4 PSAP
GAD1 AGTR2 TBXAS1 GPER1 NF1 XBP1 TSPAN2 ELAVL3 KCNQ5 GRM5 HNMT MYD88 HNRNPAB TSPAN10 GABRA6 EDN3 HOMER1 PSPN NOTCH4 PLA2G1B ATP5MC2 TRH TIMP3 ANXA4 AGRN
SLC32A1 SPHK1 ESR2 ODC1 TXN2 KPNB1 DNM2 PER2 HSP90AA1 PDLIM4 IL13RA1 RPL19 FGF13 NOVA1 PTGER1 ACRBP ALDH18A1 GCSH KAT7 EIF2B5 COPS2 FGF17 DDAH2 PIR PRMT1
RAN IFITM3 CHMP2A EHMT1 PCYT1A CNTFR PROC BLOC1S6 E2F1 EXTL3 CACNA1B SIL1 CD200R1 SLC16A7 GFRA1 PTPN13 PICK1 IGLV2-8 APBB1 ACVRL1 NEUROG2 LIPC CR2 HNRNPA2B1 IKBKG
UGCG SLC16A4 NAA50 NEFL EIF4G1 CST7 SLC16A3 HSPG2 DAND5 GAN CASK MRPS7 IARS1 PAX2 TBXA2R EPHB2 VIPR1

Set: middle cerebral artery
The middle cerebral artery (MCA) is one of the three major paired arteries that supplies blood to the cerebrum. (BRENDA Tissue and Enzyme Source Ontology, BTO_0005206)
